Organism: Homo sapiens
Source: DIANA-TarBase v9 (part 1 of 3)

Targets supported by CLASH, HITS-CLIP, Microarrays, PAR-CLIP, qCLASH (1):
ISCU

Targets supported by CLASH, HITS-CLIP, Microarrays, RNA-Seq, qCLASH (1):
RAP2B

Targets supported by CLASH, HITS-CLIP, PAR-CLIP (2):
EMC1, TUBA1B

Targets supported by Chimeric fragments (2):
DDIT4 TRAPPC4

Targets supported by Chimeric fragments, HITS-CLIP (1):
TES

Targets supported by Chimeric fragments, HITS-CLIP, PAR-CLIP (2):
HNRNPAB, FBXO28

Targets supported by Chimeric fragments, HITS-CLIP, PAR-CLIP, qCLASH (1):
BTG2

Targets supported by HITS-CLIP (2929):
A2M, AAMP, AARSD1, ABCA1, ABCB1, ABCB7, ABCB8, ABCB9, ABCC11, ABCC4, ABCC9, ABCF1, ABCF2-H2BK1, ABCG4, ABHD14A-ACY1, ABHD4, ABHD6, ABHD8, ABI2, ABI3BP, ABR, ABTB1, ABTB2, ACAD10, ACAD9,
ACAT1, ACAT2, ACHE, ACLY, ACO1, ACOT9, ACSL6, ACSS1, ACTA2, ACTN1, ACTN2, ACTR1B, ACTR2, ACTR6, ACTR8, ACVR2A, ACVRL1, ACY1, ADAM11, ADAM17, ADAM22, ADAM23, ADAMTS1, ADAMTS12, ADAMTS14,
ADAMTS15, ADAMTS4, ADAMTS6, ADAMTS7, ADAMTS9, ADCK5, ADCY2, ADCY5, ADD2, ADGRA1, ADGRB1, ADGRB2, ADGRB3, ADGRL3, ADGRL4, ADGRV1, ADIPOR1, ADISSP, ADORA3, ADPRHL1, ADPRM, ADRB1, ADRB2, ADSS2, AFAP1,
AFAP1L2, AFF2, AFF3, AFF4, AFG2A, AFG3L2, AFMID, AGBL2, AGFG1, AGO4, AGPAT1, AGPAT4, AHCY, AHCYL1, AHSA1, AIF1L, AIMP2, AJAP1, AK3, AK5, AKAP10, AKAP11, AKAP6, AKAP7, AKAP9,
AKIRIN2, AKT1, AKT2, AKTIP, ALB, ALDH18A1, ALDH2, ALDH3B2, ALDH7A1, ALDOA, ALDOC, ALG12, ALG13, ALG8, ALKBH1, ALOX5, AMER1, AMER2, AMER3, AMFR, AMIGO1, AMIGO3, AMPH, ANAPC11, ANAPC2,
ANAPC7, ANGPTL4, ANK2, ANKDD1A, ANKHD1, ANKHD1-EIF4EBP3, ANKRD1, ANKRD12, ANKRD13D, ANKRD17, ANKRD34A, ANKRD36C, ANKRD40, ANKRD44, ANKRD46, ANKRD49, ANKRD6, ANKS1A, ANKS1B, ANKZF1, ANO4, ANTXR2, ANXA3, ANXA6, ANXA7,
AP1AR, AP2A2, AP2S1, AP3B1, AP3M2, AP4B1, AP4E1, APAF1, APBB2, APCDD1, APEH, APH1B, APLP1, APLP2, APOB, AQP1, AQP4, ARAP2, ARB2A, ARF1, ARF6, ARFGAP3, ARHGAP19, ARHGAP19-SLIT1, ARHGAP24,
ARHGAP42, ARHGAP44, ARHGDIB, ARHGEF12, ARHGEF18, ARHGEF3, ARHGEF39, ARHGEF9, ARK2N, ARL1, ARL2-SNX15, ARL3, ARL6IP1, ARL6IP4, ARMC1, ARMC12, ARMCX1, ARPC1B, ARPC2, ARPP21, ARRB1, ARSB, ARSD, ART3, ARVCF,
ASB13, ASB18, ASCC2, ASPM, ASPNAT, ASRGL1, ASTN2, ASXL2, ASXL3, ATCAY, ATF1, ATF7, ATF7-NPFF, ATF7IP, ATG101, ATG2A, ATG7, ATL1, ATM, ATP1A2, ATP1B1, ATP1B2, ATP2A2, ATP2A3, ATP2B2,
ATP2B3, ATP5MC1, ATP5PB, ATP5PO, ATP6V0A2, ATP6V0C, ATP6V1D, ATP6V1F, ATP8A1, ATP8A2, ATP8B1, ATP8B2, ATP9B, ATPAF2, ATR, ATRN, ATRNL1, ATXN2, ATXN7, AUH, AUTS2, B3GALT1, B3GALT6, B3GLCT, B4GALNT1,
B4GALT4, B4GAT1, BABAM2, BACE2, BACH2, BAIAP3, BAK1, BAZ2A, BCAR3, BCAS4, BCKDHA, BCL11A, BCL2L2, BCL7A, BCL7C, BDH1, BDH2, BDP1, BECN1, BEGAIN, BHLHE41, BIN1, BIVM-ERCC5, BLMH, BLOC1S5-TXNDC5,
BLTP2, BLTP3A, BMERB1, BMF, BMI1, BMP1, BMPER, BMPR1A, BMPR1B, BMPR2, BMS1, BNC1, BNIP3, BNIP3L, BOLA3, BORCS5, BRCA1, BRINP3, BSN, BTBD6, BTBD8, BTBD9, BTG1, BTRC, BYSL,
BZW2, C11orf87, C11orf96, C14orf132, C19orf47, C19orf53, C1orf21, C1QL2, C1QTNF1, C1QTNF4, C21orf58, C2CD2, C2CD3, C3, C3orf70, C5orf24, C8orf76, C9, C9orf85, CA12, CAAP1, CABP1, CACHD1, CACNA1B, CACNA1C,
CACNA1G, CACNA1H, CACNA1I, CACNB4, CACNG3, CACNG7, CADM2, CADM3, CADPS, CADPS2, CALD1, CALU, CAMK2A, CAMK2B, CAMK2G, CAMK2N1, CAMK4, CAMKK1, CANX, CAP2, CARD19, CARNMT1, CASD1, CASTOR1, CAVIN2,
CBFA2T3, CBLB, CBX5, CBX6, CC2D1B, CCDC158, CCDC170, CCDC171, CCDC186, CCDC59, CCDC71, CCDC8, CCDC85A, CCDC91, CCNA2, CCNC, CCNG1, CCNI, CCNL2, CCNT1, CD200, CD36, CD38, CD47, CD55,
CD84, CD99L2, CDC23, CDC34, CDC42BPA, CDCA4, CDCA7L, CDH1, CDH10, CDH11, CDH12, CDH13, CDH20, CDH23, CDH4, CDH5, CDIN1, CDIP1, CDK11B, CDK14, CDK2AP1, CDK5, CDK5R1, CDK5RAP1, CDON,
CDV3, CDYL2, CEBPD, CEBPG, CELF3, CELSR3, CEMIP, CEMIP2, CEND1, CENPB, CENPI, CEP104, CEP112, CEP126, CEP15, CEP170, CEP295, CEP76, CEP85L, CEP89, CEP95, CEPT1, CERS1, CERS2, CFAP263,
CFAP410, CFAP44, CFAP68, CGNL1, CHAD, CHD5, CHD8, CHDH, CHEK1, CHGB, CHL1, CHLSN, CHMP2B, CHMP4B, CHMP7, CHPF, CHRM1, CHRM3, CHRNB2, CHST11, CHST9, CIMAP1C, CIMIP5, CIPC, CIRBP,
CIT, CITED2, CKM, CLASP1, CLASP2, CLCN4, CLCN6, CLDN3, CLDN7, CLEC14A, CLIC1, CLIC6, CLINT1, CLN6, CLPTM1, CLPX, CLSPN, CLSTN2, CLSTN3, CLTB, CLVS2, CMAS, CMIP, CNDP2, CNEP1R1,
CNIH1, CNKSR2, CNN1, CNNM1, CNNM3, CNOT11, CNOT2, CNOT8, CNRIP1, CNST, CNTFR, CNTLN, CNTN1, CNTN2, CNTN4, CNTNAP4, CNTNAP5, COCH, COG4, COG5, COG6, COG8, COL12A1, COL19A1, COL1A1,
COL1A2, COL4A1, COL5A1, COL6A1, COL6A2, COL6A3, COLEC12, COLGALT2, COMMD2, COMMD3-BMI1, COPB1, COPG1, COPS3, COPS4, COQ6, COQ8A, COQ9, CORO2B, CORO7-PAM16, COX4I2, COX5A, CP, CPA1, CPA2, CPA4,
CPB1, CPD, CPEB1, CPLX2, CPLX3, CPNE1, CPNE2, CPNE3, CPS1, CPSF1, CPSF2, CPSF3, CPT2, CRACDL, CRADD, CRELD2, CRIM1, CRIPT, CRLF3, CRPPA, CRTAP, CRTC1, CRTC3, CRYL1, CSDE1,
CSF1, CSF1R, CSMD3, CSNK1A1, CSNK2A2, CSNK2A3, CSPP1, CSRNP3, CSRP2, CST6, CSTF3, CTDNEP1, CTDSPL, CTNNA3, CTNNAL1, CTNNBL1, CTNND1, CTNND2, CTRB1, CTRB2, CTSF, CTTN, CTTNBP2, CTTNBP2NL, CUEDC1,
CUL7, CXCL12, CXXC1, CXXC4, CYB561, CYFIP1, CYFIP2, CYGB, CYP20A1, CYP4V2, CYRIA, CYSLTR2, DAAM2, DACH1, DACT3, DAD1, DAGLB, DBF4, DBN1, DCAF12L1, DCAF6, DCC, DCHS1, DCLK1, DCP1A,
DCTN5, DCUN1D2, DCUN1D5, DDX19B, DDX24, DDX28, DDX52, DENND10, DENND2B, DENND2C, DENND4C, DENND5B, DENND6B, DEPDC1B, DEPTOR, DES, DGKH, DGKI, DHDDS, DHPS, DHRS4, DHTKD1, DHX36, DIABLO, DIP2A,
DIP2C, DIRAS1, DIS3L, DISP1, DIXDC1, DKK3, DLC1, DLG2, DLGAP3, DLGAP4, DLK2, DLX3, DLX6, DMD, DMXL1, DNAJA3, DNAJA4, DNAJB6, DNAJB9, DNAJC11, DNAJC16, DNAJC18, DNAJC6, DNAJC7, DNAL1,
DNM1, DNMT1, DNMT3A, DOCK1, DOCK3, DOCK4, DOP1A, DOP1B, DPAGT1, DPF2, DPM3, DPY19L2, DPYSL5, DR1, DRC4, DRG2, DSCAM, DSCAML1, DSTN, DSTYK, DTNA, DTNB, DTX3, DUS2, DUS4L-BCAP29,
DUSP1, DUSP12, DUSP19, DYM, DYNC2H1, DYNC2I2, E2F8, EBAG9, EBF3, ECH1, ECPAS, ECT2, EDARADD, EDF1, EDIL3, EEA1, EEF1A1, EEF1AKMT4, EFEMP1, EFHD1, EFNA5, EFR3B, EFTUD2, EGFR, EGR3,
EHD3, EHD4, EHMT1, EID1, EIF2AK1, EIF2AK3, EIF2B1, EIF2B4, EIF2S1, EIF3C, EIF3F, EIF3K, EIF3L, EIF4E, EIF4EBP2, EIF4ENIF1, EIF4G3, EIF4H, EIF5A2, EIF6, ELAPOR1, ELF5, ELK4, ELL2, ELMOD1,
ELOVL2, ELOVL4, ELOVL7, EME1, EME2, EMILIN3, EML5, EML6, EMSY, ENDOD1, ENG, ENOPH1, ENPP2, ENSG00000197991, ENSG00000203546, ENSG00000213204, ENSG00000241489, ENSG00000248751, ENSG00000249209, ENSG00000249773, ENSG00000250424, ENSG00000251537, ENSG00000254692, ENSG00000255330, ENSG00000256500,
ENSG00000256861, ENSG00000257065, ENSG00000257390, ENSG00000257767, ENSG00000258466, ENSG00000258539, ENSG00000258790, ENSG00000258864, ENSG00000259522, ENSG00000259529, ENSG00000259900, ENSG00000260342, ENSG00000260371, ENSG00000260643, ENSG00000261147, ENSG00000261582, ENSG00000261611, ENSG00000262302, ENSG00000264058, ENSG00000264324, ENSG00000266086, ENSG00000266997, ENSG00000267228, ENSG00000268107, ENSG00000268173,
ENSG00000268400, ENSG00000272772, ENSG00000273088, ENSG00000273259, ENSG00000279983, ENSG00000281938, ENSG00000282034, ENSG00000282988, ENSG00000283321, ENSG00000283765, ENSG00000283782, ENSG00000283977, ENSG00000284057, ENSG00000284431, ENSG00000284461, ENSG00000284512, ENSG00000284820, ENSG00000285130, ENSG00000285283, ENSG00000285304, ENSG00000285330, ENSG00000285446, ENSG00000285526, ENSG00000285542, ENSG00000285589,
ENSG00000285708, ENSG00000285791, ENSG00000285816, ENSG00000285827, ENSG00000285839, ENSG00000285854, ENSG00000285897, ENSG00000285943, ENSG00000285953, ENSG00000286015, ENSG00000286143, ENSG00000287694, ENSG00000288000, ENSG00000288591, ENSG00000288637, ENSG00000288674, ENSG00000288684, ENSG00000288698, ENSG00000288699, ENSG00000288721, ENSG00000288841, ENSG00000288894, ENSG00000289027, ENSG00000289517, ENSG00000289694,
ENSG00000289697, ENSG00000289720, ENSG00000290230, ENSG00000290315, ENSG00000290316, ENTREP2, EP400, EPB41, EPB41L2, EPB41L3, EPB41L5, EPC2, EPHA3, EPHA4, EPHA5, EPHA6, EPHA7, EPHB2, EPHB6, EPOR, ERAL1, ERCC1, ERCC6, ERG28, ERGIC1,
ERGIC2, ERGIC3, ERICH3, ERLIN2, ERP44, ESCO1, ESR1, ESRRG, ESYT1, ESYT2, ETF1, ETV1, ETV6, EVA1C, EVL, EXD2, EXOC2, EXOC3, EXOC4, EXOC5, EXOC6, EXOC6B, EXOSC9, EYA1, EYS,
F8, FAM107A, FAM110A, FAM111B, FAM114A1, FAM117B, FAM131A, FAM131B, FAM133B, FAM135A, FAM135B, FAM13C, FAM161B, FAM162B, FAM163B, FAM167B, FAM169A, FAM171A1, FAM184B, FAM193B, FAM20B, FAM216A, FAM53A, FAM53B, FAM91A1,
FANCM, FAP, FARP1, FASTKD2, FAT3, FAT4, FBH1, FBLN2, FBN1, FBN2, FBXL17, FBXO2, FBXO25, FBXO34, FBXO38, FBXO4, FBXO42, FBXO46, FBXO6, FBXO9, FBXW2, FBXW7, FBXW8, FCHO2, FES,
FGD4, FGF1, FGF12, FGF13, FGF14, FGF7, FGF9, FGFBP3, FGFR2, FGFR3, FH, FIG4, FILIP1L, FKBP15, FLRT1, FLRT2, FLT1, FLT4, FMN1, FMN2, FMNL2, FNBP4, FNDC3A, FNDC5, FNIP1,
FNTB, FOCAD, FOLH1, FOLR1, FOSL1, FOXG1, FOXN2, FOXO1, FOXO3B, FOXP4, FOXRED1, FREM3, FRRS1L, FSBP, FSCN1, FSTL4, FUBP3, FUNDC1, FUNDC2, FUS, FUT9, FXYD3, FYN, FZD3, FZD4,
FZD5, G3BP2, GAB2, GABARAPL1, GABBR1, GABRA1, GABRA2, GABRA3, GABRA5, GABRB3, GAK, GALK1, GALK2, GALNT13, GALNT16, GALNT17, GALNT3, GALNT8, GALNT9, GAN, GANAB, GAPDH, GART, GAS7, GATA3,
GATA6, GATAD1, GBE1, GCLM, GCSH, GDF10, GDF11, GDI1, GEM, GEMIN4, GEMIN5, GEMIN7, GFM2, GFOD2, GFPT2, GFRA1, GGCX, GGNBP2, GGT7, GHITM, GID8, GIMAP4, GJC1, GK5, GLCCI1,
GLDC, GLI3, GLIPR1, GLIS3, GLOD4, GLRA2, GLRB, GLS, GLS2, GLUD1, GLUD2, GLUL, GM2A, GNAO1, GNAQ, GNB1, GNB2, GNB4, GNB5, GNG11, GNG12, GNG7, GNL1, GNPTAB, GNS,
GOLGA2, GOLGA7, GOLGB1, GOLIM4, GOLM1, GOLM2, GOLPH3L, GOPC, GOSR1, GOT1, GPAA1, GPAT4, GPATCH2L, GPC1, GPC5, GPHN, GPKOW, GPM6B, GPR146, GPR158, GPR162, GPR37, GPR37L1, GPR85, GPR88,
GPRASP1, GPRC5C, GPSM2, GRAMD1A, GRAMD1B, GREB1, GREM1, GRIA1, GRIA3, GRIA4, GRID2, GRIK1, GRIK4, GRIN1, GRIN2A, GRM3, GRM5, GRSF1, GSG1L, GSK3B, GSPT2, GTF2A1, GTF2A2, GTF2E1, GTF2F2,
GTF2H4, GTF2I, GTF2IRD1, GTF3A, GTPBP10, GUCD1, GUCY1A2, GUCY1B1, GYG1, GYS1, H2AC14, H2AC18, H2AC19, H2AC21, H2AC25, H2AC7, H2BC10, H3-3B, H3C4, H4C2, H6PD, HADHB, HAUS1, HCN1, HCN3,
HDAC11, HDAC6, HDGFL3, HDHD2, HDHD3, HEATR5B, HEBP1, HECA, HEG1, HEPACAM, HERC1, HERC2, HERC5, HES1, HHEX, HIBADH, HINT3, HIPK3, HIRA, HIVEP1, HIVEP2, HK2, HLA-A, HLA-DPA1, HLA-DRB5,
HLA-E, HMBOX1, HMCN1, HMG20B, HMGB3, HMGN4, HNRNPA1L2, HNRNPK, HNRNPM, HNRNPUL2, HNRNPUL2-BSCL2, HOXB9, HOXD4, HPCA, HPCAL1, HS3ST1, HS3ST4, HS6ST3, HSD17B10, HSD17B12, HSD17B8, HSF2, HSPA12A, HSPA14, HSPA8,
HSPB1, HSPB8, HSPBAP1, HTATSF1, HTD2, HTR1E, HTR3B, HUNK, HYAL2, HYCC2, IARS2, IBTK, ICA1, ICA1L, ICE2, IDI1, IDS, IFFO2, IFI30, IFNAR1, IFT172, IFT52, IFT80, IGFBP1, IGFBP5,
IGHMBP2, IGSF21, IGSF8, IGSF9B, IL6R, IL6ST, ILF2, IMMP1L, IMMT, INA, INF2, INHBB, INO80B, INO80B-WBP1, INPP4A, INPP4B, INPP5F, INPP5J, INSR, INTS10, INTS14, INTS4, INTS5, INTS7, IPO11,
IQCJ-SCHIP1, IQCK, IQGAP3, IQSEC2, IREB2, IRX2, ISCA2, ISYNA1, ITCH, ITGA1, ITGA5, ITGB7, ITGB8, ITM2A, ITPKA, ITPKB, ITPR1, JADE1, JADE2, JAG1, JAGN1, JAK1, JAKMIP1, JAM3, JAZF1,
JMY, JPH4, JUN, KALRN, KANSL3, KARS1, KAT5, KAT8, KBTBD11-OT1, KBTBD3, KBTBD4, KCNA4, KCNC1, KCNC2, KCND3, KCNF1, KCNH1, KCNH7, KCNIP4, KCNJ4, KCNK10, KCNK2, KCNMA1, KCNMB4, KCNN4,
KCNQ3, KCNQ5, KCNS1, KCNT2, KCNV1, KCTD1, KCTD12, KCTD16, KDM1A, KDM2A, KDM4C, KDM7A, KDR, KEL, KGD4, KHNYN, KIAA0319, KIAA0513, KIAA1549L, KIAA2013, KICS2, KIDINS220, KIF13A, KIF13B, KIF16B,
KIF1A, KIF1B, KIF21A, KIF3C, KIF5A, KIF5C, KIFBP, KIFC1, KIR3DL2, KIT, KLC1, KLF15, KLF3, KLF6, KLF7, KLF8, KLF9, KLHDC2, KLHDC4, KLHDC7B, KLHL18, KLHL22, KLHL24, KLHL9, KRAS,
KRTCAP2, KSR1, KSR2, KTI12, KY, L1CAM, LAMA2, LAMB1, LAMC3, LAMP5, LAMTOR1, LAMTOR4, LAPTM4B, LARP4B, LARS1, LAYN, LDB2, LDLRAD4, LENG8, LEPROT, LGALSL, LGI2, LHX2, LIMCH1, LIMS1,
LIN54, LIN7A, LINGO2, LMAN2L, LMBR1, LMBRD2, LMF1, LMF2, LMO3, LMOD2, LMTK1, LOC128031837, LONP2, LONRF3, LOX, LOXL2, LPCAT2, LPCAT3, LRFN3, LRP1B, LRP2, LRRC20, LRRC4, LRRC4C, LRRC57,
LRRC61, LRRC7, LRRFIP1, LRRTM1, LRRTM2, LRRTM3, LRSAM1, LSS, LTN1, LY75-CD302, LYPD8, LYPLA1, LYRM1, LYRM4, LYRM7, LZTFL1, LZTS3, MACF1, MACIR, MAD2L1BP, MAF, MAFB, MAGED1, MAGED4, MAGEE1,
MAGI1, MAGI2, MAGI3, MAML3, MAN1B1, MAOB, MAP1A, MAP1B, MAP1LC3B2, MAP2, MAP2K1, MAP3K11, MAP3K13, MAP3K5, MAP3K9, MAP4K2, MAP6, MAP6D1, MAP7D1, MAP9, MAPK10, MAPK14, MAPK1IP1L, MAPK3, MAPK4,
MAPK6, MAPK8, MAPK8IP1, MAPK8IP2, MAPK9, MAPT, MARCHF1, MARK1, MARK3, MAST1, MAT2B, MBD2, MBIP, MCAT, MCC, MCF2, MCF2L, MCM3AP, MCM4, MCM6, MCM9, MCOLN1, MCPH1, MDFI, MDK,
MDN1, MEA1, MECOM, MED12L, MED17, MED24, MEF2C, MEGF10, MEGF11, MEIS1, MELK, MEMO1, METAP1, METRN, METRNL, METTL22, METTL3, MEX3A, MEX3C, MFHAS1, MFSD11, MFSD2A, MGA, MGAT2, MGAT4A,
MGAT4C, MGMT, MICU1, MICU2, MID2, MIOS, MIPEP, MKKS, MKNK1, MLH1, MLLT10, MLLT6, MMP1, MMP16, MMP2, MMP24, MMP3, MOCS3, MON2, MOV10, MPP7, MPZL3, MRC2, MRFAP1L1, MRGBP,
MRI1, MROH6, MRPL13, MRPL35, MRPL38, MRPL42, MRPL43, MRPL44, MRPL45, MRPL52, MRPL55, MRPS11, MRPS17, MRPS22, MRPS27, MRPS31, MRPS9, MRS2, MRTFA, MSANTD3-TMEFF1, MSI2, MSL1, MSL2, MSRB1, MSRB2,
MTA2, MTCL3, MTHFD1, MTHFR, MTMR1, MTNAP1, MTO1, MTRF1, MTSS1, MTURN, MTUS1, MTUS2, MTX2, MVB12B, MXI1, MYBBP1A, MYBPC3, MYC, MYCBP, MYEF2, MYH10, MYH14, MYH6, MYH7, MYLK,
MYO16, MYOM2, MYOM3, MYRIP, MYT1, MYT1L, N4BP2, NAA30, NAA38, NAB1, NACC2, NADK2, NADSYN1, NAGA, NAGK, NALCN, NALF1, NANS, NAP1L1, NAPEPLD, NARF, NAT10, NAXD, NBAS, NBDY,
NBEAL1, NCAM2, NCBP2, NCBP2AS2, NCBP3, NCEH1, NCOA1, NCOA2, NDN, NDRG2, NDST3, NDUFA1, NDUFA10, NDUFA5, NDUFA6, NDUFA8, NDUFAB1, NDUFB10, NDUFB11, NDUFC2, NDUFS1, NDUFV1, NEB, NECAB1, NECAP2,
NEDD9, NEFH, NEFM, NEGR1, NEK9, NELL1, NEMP1, NEO1, NEURL1B, NEURL4, NF1, NFASC, NFATC3, NFIL3, NFKBIB, NFYC, NGLY1, NHERF1, NHSL2, NINJ1, NINL, NIPA1, NIPSNAP1, NKAPD1, NKTR,
NKX6-3, NME3, NMNAT1, NNAT, NOL10, NOL4, NOLC1, NOMO3, NONO, NOS1AP, NOTCH3, NOTCH4, NOVA1, NOVA2, NOXRED1, NPC2, NPEPPS, NPHP4, NPIPA9, NPM1, NPTX1, NPTX2, NR1H2, NR2C2, NR6A1,
NRDC, NRF1, NRG3, NRN1, NRP2, NRXN1, NRXN2, NRXN3, NSF, NSG1, NSMCE3, NSUN3, NT5DC1, NTN4, NTRK2, NTRK3, NUCKS1, NUDT16, NUDT17, NUDT2, NUDT6, NUMBL, NUP133, NUP205, NUP62CL,
NUP93, NUS1, NWD2, NXPH1, NXPH2, NYAP2, OAZ2, OBI1, OBSL1, OGDHL, OGFOD1, OGFOD2, OLA1, OLFM1, OLFM2, OLFM3, OLIG2, ONECUT2, OPLAH, OPRD1, OPRK1, ORC5, ORMDL3, OS9, OSBP,
OSBPL11, OSBPL2, OSBPL3, OSBPL5, OSBPL6, OSR1, OSTM1, OTUD5, OVOL1, P3R3URF-PIK3R3, P4HA1, PABPC1L2B, PABPC3, PABPC5, PAIP2B, PAM16, PAN2, PANK1, PANK2, PANK4, PAPOLG, PAPSS1, PAPSS2, PAQR3, PAQR8,
PARD3, PARK7, PARP4, PARPBP, PATZ1, PAX2, PBRM1, PCCA, PCDH11X, PCDH11Y, PCDH17, PCDH18, PCDH20, PCDH8, PCDHA5, PCDHA6, PCDHAC2, PCDHB3, PCDHGA1, PCDHGA10, PCDHGA11, PCDHGA12, PCDHGA2, PCDHGA3, PCDHGA4,
PCDHGA5, PCDHGA6, PCDHGA7, PCDHGA8, PCDHGA9, PCDHGB1, PCDHGB2, PCDHGB3, PCDHGB4, PCDHGB5, PCDHGB6, PCDHGB7, PCDHGC3, PCDHGC4, PCDHGC5, PCED1A, PCED1B, PCGF2, PCID2, PCIF1, PCLO, PCMT1, PCMTD1, PCP4, PCSK2,
PCYT1B, PCYT2, PDCD2L, PDE1B, PDE3A, PDE3B, PDE4A, PDE4D, PDE7A, PDE8A, PDGFA, PDGFB, PDGFRA, PDHB, PDHX, PDIA6, PDK2, PDLIM3, PDPR, PDS5B, PDXP, PDZD11, PDZD2, PDZD7, PDZD8,
PECAM1, PEG3, PELI3, PER2, PEX10, PEX12, PEX13, PEX26, PEX5L, PFDN1, PFKFB2, PFKFB3, PGAM4, PGBD2, PGBD5, PGK1, PGLS, PGP, PGR, PGRMC1, PGS1, PHACTR1, PHACTR3, PHF20, PHF20L1,
PHF21A, PHF23, PHF3, PHF8, PHKB, PHLDB1, PHLPP2, PHYHD1, PHYHIP, PHYHIPL, PI15, PI16, PIAS2, PIAS4, PICALM, PIEZO2, PIGS, PIGT, PIGX, PIH1D1, PIK3C2B, PIK3CA, PIK3IP1, PIK3R1, PIK3R2,
PIK3R3, PIKFYVE, PIMREG, PIN4, PINK1, PIP4K2B, PIP5K1A, PIP5K1C, PITPNB, PITPNM2, PKIA, PKNOX2, PKP1, PKP4, PLAA, PLAAT1, PLAT, PLBD1, PLBD2, PLCB1, PLCD1, PLCE1, PLCH1, PLCXD3, PLD1,
PLEKHB1, PLEKHG1, PLEKHG5, PLEKHM3, PLEKHO2, PLPP1, PLPP4, PLPPR4, PLRG1, PLTP, PLXDC1, PLXDC2, PLXNA2, PLXNA3, PLXNB3, PMS2, PNMA2, PODN, POGLUT3, POLA2, POLDIP3, POLE3, POLR1B, POLR2I, POLR2K,
POLR3C, POLR3E, POMGNT2, POMK, POMT1, POPDC1, POU3F3, POU5F2, PPARA, PPAT, PPEF1, PPFIA2, PPFIBP1, PPFIBP2, PPIL1, PPM1E, PPP1R11, PPP1R14A, PPP1R16B, PPP1R26, PPP2R2A, PPP2R3A, PPP2R5C, PPP3CB, PPP3CC,
PPP6C, PPP6R2, PPT2, PPT2-EGFL8, PRADC1, PRDM10, PRDM6, PRDM8, PRELID1, PRELP, PREX2, PRICKLE1, PRKAA1, PRKAA2, PRKAB1, PRKAR1A, PRKAR2B, PRKCA, PRKCB, PRKCE, PRKCG, PRKG1, PRKRA, PRLR, PRMT2,
PRMT3, PRMT5, PRODH, PRORP, PROX1, PRPF38B, PRPF4, PRPSAP1, PRR36, PRR7, PRRC1, PRRC2B, PRRG3, PRRT1, PRTFDC1, PRTG, PRUNE1, PRUNE2, PSD, PSKH1, PSMA6, PSMA7, PSMB8, PSMC1, PSMC3,
PSMD11, PSMD13, PSMD2, PSMD8, PTGES2, PTGES3, PTGES3L-AARSD1, PTGR1, PTK2, PTK2B, PTK7, PTP4A2, PTPDC1, PTPMT1, PTPN13, PTPN14, PTPN18, PTPN23, PTPN3, PTPRA, PTPRB, PTPRD, PTPRE, PTPRH, PTPRK,
PTPRM, PTPRN, PTPRT, PTPRU, PTPRZ1, PTX3, PUS7, PVR, PWWP2A, PXDNL, PYGL, PYGO1, PYROXD1, PYROXD2, QARS1, QTMAN, R3HDM1, RAB30, RAB36, RAB39B, RAB3C, RAB3GAP1, RAB3GAP2, RAB40C, RAB4A,
RAB5A, RAB5IF, RAB6B, RABEP1, RABGAP1, RABL2B, RABL6, RACGAP1, RAD51C, RAD54L, RAE1, RAI1, RALA, RALGAPA2, RALGAPB, RALGPS1, RAMAC, RAP1B, RAP1GAP, RAP1GDS1, RAP2A, RAPGEF4, RARB, RASA3, RASGRF1,
RASGRF2, RASSF4, RASSF7, RBBP6, RBBP7, RBFOX1, RBFOX3, RBIS, RBL1, RBM10, RBM14-RBM4, RBM19, RBM23, RBM26, RBM27-POU4F3, RBM3, RBM4, RBM5, RBMS1, RBMS2, RBMS3, RCAN1, RCAN2, RCBTB1, RCBTB2,
RCN2, RCOR1, RCOR2, RELN, RENBP, REPIN1, REPS1, REST, RET, RETREG2, REV1, REXO2, RFLNB, RFT1, RFTN1, RFX3, RFX5, RGL1, RGS12, RGS17, RGS3, RGS4, RGS7BP, RHOBTB2, RHOC,
RHOT2, RHOV, RILPL1, RIMBP2, RIMBP3B, RIMKLA, RIMOC1, RIMS1, RIMS2, RIOK3, RIOX1, RITA1, RNASEL, RNF103, RNF130, RNF139, RNF141, RNF144A, RNF157, RNF168, RNF19A, RNF2, RNF214, RNF24, RNF8,
ROBO2, ROCK1, ROR1, RORA, RORB, RPA1, RPAIN, RPAP2, RPEL1, RPGRIP1L, RPH3A, RPL13, RPL37A, RPL9, RPLP0, RPLP1, RPS2, RPS6KA2, RPS6KA5, RPS6KL1, RPS7, RPS8, RPUSD3, RRAS2, RRM1,
RRP12, RRP7A, RRS1, RSC1A1, RTCA, RTEL1, RTEL1-TNFRSF6B, RTF1, RTKN, RTL10, RTN4IP1, RTTN, RUBCN, RUFY1, RUNX1T1, RUNX2, RUVBL2, RYR2, S100A16, S1PR3, SACK1D, SALL1, SALL2, SAMD1, SAMD8,
SAMM50, SANBR, SAP130, SAP30BP, SAR1A, SARDH, SAT1, SATB1, SATB2, SAYSD1, SBDS, SBF2, SBNO1, SCAF11, SCAF8, SCAMP1, SCAP, SCARB2, SCCPDH, SCG2, SCHIP1, SCML2, SCN1A, SCN2A, SCN2B,
SCPEP1, SDC3, SDCBP, SDCCAG8, SDF4, SDK2, SEC11C, SEC13, SEC14L5, SEC22A, SEC23A, SEC23B, SEC23IP, SEC24D, SEH1L, SELENOF, SELENOO, SEMA3E, SEMA4D, SEMA4F, SEMA5B, SEMA6A, SEMA6D, SENP1, SENP2,
SENP3, SENP3-EIF4A1, SEPHS2, SEPTIN3, SEPTIN6, SERGEF, SERINC3, SERINC5, SERP1, SERPINA3, SERPINB2, SERPING1, SERTAD1, SERTM1, SESN1, SESN2, SET, SETBP1, SETD1A, SETD3, SETD4, SETMAR, SEZ6, SEZ6L, SF3B3,
SGIP1, SGK1, SGSM3, SH2B3, SH2D3C, SH3BGRL2, SH3BP1, SH3BP5L, SH3GLB2, SH3PXD2A, SHANK1, SHBG, SHC3, SHCBP1, SHE, SHH, SHISA7, SHISA9, SHISAL1, SHLD2, SHMT1, SIAE, SIDT2, SIGLEC7, SIK3,
SIL1, SINHCAF, SIPA1L2, SIRAL1, SIRAL2, SKIDA1, SKIL, SLA, SLAIN1, SLAIN2, SLC11A2, SLC12A4, SLC12A5, SLC15A4, SLC16A2, SLC16A6, SLC16A7, SLC17A5, SLC17A6, SLC19A1, SLC1A1, SLC1A2, SLC20A1, SLC20A2, SLC24A2,
SLC25A13, SLC25A16, SLC25A22, SLC25A27, SLC25A4, SLC25A42, SLC26A5, SLC27A4, SLC2A13, SLC2A8, SLC30A8, SLC31A2, SLC35A2, SLC35B2, SLC35B3, SLC35E1, SLC35E2B, SLC35F2, SLC35F3, SLC36A4, SLC37A1, SLC38A10, SLC38A12, SLC38A5, SLC39A6,
SLC39A9, SLC40A1, SLC41A3, SLC44A1, SLC4A10, SLC4A4, SLC4A8, SLC52A2, SLC60A1, SLC6A1, SLC6A11, SLC6A12, SLC6A17, SLC6A7, SLC7A14, SLC7A2, SLC8A1, SLC9A1, SLC9A6, SLC9A7, SLC9D1, SLCO5A1, SLFN5, SLITRK1, SLITRK2,
SLITRK3, SLITRK5, SLX4IP, SMAD1, SMAD7, SMAP1, SMARCD3, SMG8, SMIM13, SMIM14, SMNDC1, SMUG1, SMURF1, SNAI1, SNAP29, SNAPIN, SNCB, SNRNP25, SNTB2, SNX15, SNX17, SNX25, SNX3, SNX30, SNX6,
SNX7, SOBP, SOCS6, SORBS1, SORBS2, SORCS1, SORCS3, SORL1, SOS1, SOS2, SOX11, SOX2, SOX6, SOX7, SOX9, SP8, SP9, SPAG7, SPCS1, SPCS2, SPEF2, SPEGNB, SPG11, SPICE1, SPIN4,
SPIRE1, SPOCD1, SPOCK1, SPOCK2, SPOP, SPRTN, SPRYD4, SPRYD7, SPSB1, SPTB, SQLE, SRA1, SRD5A1, SRF, SRGAP1, SRGAP2, SRP68, SRP72, SRPK1, SRPK2, SRPX, SRRM4, SRSF5, SRSF7, SSBP1,
SSR3, SSTR2, SSU72, ST18, ST6GAL2, ST6GALNAC6, ST6GALNAC6-1, ST8SIA5, STAB1, STAC, STAC2, STAM, STARD10, STARD13, STARD7, STAT5B, STC1, STEEP1, STIM2, STIP1, STK10, STK16, STK3, STMN2, STMN3,
STOM, STOML1, STRBP, STX16-NPEPL1, STX1A, STX3, STXBP1, STXBP2, STXBP5L, STYXL1, STYXL2, SUDS3, SULF1, SULT4A1, SUMO1, SUN1, SUOX, SUPT20H, SURF2, SURF4, SUSD4, SUV39H2, SV2B, SVEP1, SVIL,
SWAP70, SYAP1, SYCP2, SYN1, SYN2, SYN3, SYNE1, SYNE2, SYNGAP1, SYNGR1, SYNJ1, SYNPO2, SYNPO2L, SYNRG, SYT11, SYT13, SYT16, SYT2, SYT3, SYT9, SYTL2, SZT2, TAB2, TACC2, TADA1,
TAFA2, TANC1, TANGO6, TARBP1, TARBP2, TARDBP, TARS2, TARS3, TATDN3, TBC1D2, TBC1D20, TBC1D31, TBC1D32, TBC1D9, TBCC, TBCCD1, TBCK, TBL1X, TBR1, TBX20, TCAF2, TCF19, TCFL5, TCN2, TDG,
TDP1, TDRD7, TDRD9, TDRP, TEAD1, TEAD4, TELO2, TENM1, TENM2, TENM3, TENM4, TENT5C, TEX10, TEX2, TF, TFAP2C, TFG, TFPI2, TGFB3, TGFBI, TGFBR2, TGFBRAP1, TGIF2-RAB5IF, THAP2, THAP7,
THBS2, THSD4, THSD8, THYN1, TIAM2, TIE1, TIMM10B, TIMM13, TIMP3, TINAGL1, TJAP1, TK2, TLCD4, TLE1, TLN2, TLNRD1, TM9SF1, TMCO1, TMED4, TMED8, TMEFF1, TMEM106C, TMEM107, TMEM108, TMEM115,
TMEM121, TMEM130, TMEM131L, TMEM132A, TMEM132B, TMEM132D, TMEM160, TMEM170A, TMEM170B, TMEM178A, TMEM178B, TMEM179, TMEM18, TMEM231, TMEM50A, TMEM52, TMEM59, TMEM65, TMEM97, TMEM9B, TMLHE, TMOD2, TMPRSS2, TMTC2, TMX2-CTNND1,
TNFAIP3, TNFRSF12A, TNFRSF1B, TNFRSF6B, TNIP1, TNKS2, TNR, TNS3, TNXB, TOMM22, TOMM34, TOMM40, TOMM70, TOR1AIP1, TOX4, TP53, TP53BP2, TPBG, TPCN1, TPM4, TPRA1, TPST1, TPST2, TPX2, TRAM1,
TRAM2, TRAPPC10, TRAPPC11, TRAPPC12, TRAPPC14, TRAPPC2L, TRAPPC9, TRERF1, TREX1, TRHDE, TRIB2, TRIM16, TRIM2, TRIM3, TRIM33, TRIM37, TRIM38, TRIM47, TRIM59-IFT80, TRIM62, TRIM71, TRIP11, TRIP6, TRMO, TRMT10A,
TRMT2A, TRMT6, TRNAU1AP, TRPC4, TRPC5, TRPM3, TRPM7, TRPS1, TSHZ2, TSKU, TSLIG2, TSPAN6, TSPAN7, TSPAN9, TSPOAP1, TSPYL4, TSR2, TTBK2, TTC17, TTC19, TTC21B, TTC28, TTC3, TTC39B, TTC7B,
TTC9B, TTL, TTLL5, TTYH1, TTYH2, TUBA4B, TUBB3, TUBB4A, TUBD1, TUBG2, TUBGCP2, TUG1, TWIST2, TWNK, TXLNA, TXNDC11, TXNDC17, TYRO3, TYSND1, TYW3, UBA1, UBA6, UBA7, UBE2D1, UBE2E1,
UBE2J1, UBE2NL, UBE2R2, UBE2Z, UBE3A, UBE3B, UBL3, UBQLN2, UBQLN4, UBR2, UBR7, UBXN10, UBXN7, UCHL3, UCK1, UCKL1, UGGT1, UGGT2, UHRF1, ULK1, ULK2, ULK4, UNC119B, UNC13B, UNC13C

microRNA: hsa-miR-210-3p
